Lithognathus mormyrus: curated Gene Ontology annotations
Source: UniProt-GOA
Evidence codes: ISS sequence or structural similarity

G protein-coupled opsin signaling pathway (biological process, GO:0016056)
- rho (Rhodopsin): involved in, ISS

absorption of visible light (biological process, GO:0016038)
- rho: involved in, ISS

transducin-mediated opsin signaling pathway (biological process, GO:0141190)
- rho: involved in, ISS

11-cis retinal binding (molecular function, GO:0005502)
- rho: enables, ISS

G protein-coupled photoreceptor activity (molecular function, GO:0008020)
- rho: enables, ISS

membrane (cellular component, GO:0016020)
- rho: located in, ISS

photoreceptor disc membrane (cellular component, GO:0097381)
- rho: located in, ISS

plasma membrane (cellular component, GO:0005886)
- rho: located in, ISS
